mismatch repair
Macaca mulatta, Gene Ontology annotations

A system for the correction of errors in which an incorrect base, which cannot form hydrogen bonds with the corresponding base in the parent strand, is incorporated into the daughter strand. The mismatch repair system promotes genomic fidelity by repairing base-base mismatches, insertion-deletion loops and heterologies generated during DNA replication and recombination.

Identifier: GO:0006298
Synonyms: MMR
Parent terms: is a DNA repair
Child terms with annotated genes: meiotic mismatch repair (2); mismatch repair involved in maintenance of fidelity involved in DNA-dependent DNA replication (2)
Aspect: biological process
Evidence codes: IBA biological aspect of ancestor; IEA electronic annotation

Genes annotated directly (5):
- PMS1 (PMS1 homolog 1, mismatch repair system component): involved in, IEA; IBA
- XPC (XPC complex subunit, DNA damage recognition and repair factor): involved in, IBA
- MSH2 (mutS homolog 2): involved in, IEA; IBA
- MUTYH (mutY DNA glycosylase): involved in, IBA
- F7DM39: involved in, IBA

Genes annotated directly: involved in, IEA (6):
RNASEH2A, SETD2, RPA2, MSH4, WRN, MSH5

Genes annotated directly: involved in, IBA; IEA (8):
- EXO1 (exonuclease 1)
- PCNA (proliferating cell nuclear antigen)
- MSH6 (mutS homolog 6)
- MLH3 (mutL homolog 3)
- PMS2 (PMS1 homolog 2, mismatch repair system component)
- MLH1 (mutL homolog 1)
- MSH3 (mutS homolog 3)
- RPA3 (replication protein A3)

Further genes annotated to more specific terms (1):
- MCM9 (minichromosome maintenance 9 homologous recombination repair factor)
